# exercise-induced bronchoconstriction

Organism: Homo sapiens
Source: Rat Genome Database disease ontology annotations
Evidence codes: IAGP association of genotype and phenotype; IEP expression pattern; IMP mutant phenotype

An intrinsic asthma that is characterized by narrowing of the airways during or shortly after exercise.

Genes annotated directly (6):
- DNAH11 (dynein axonemal heavy chain 11): IAGP from ClinVar PMID:25741868
- ALOX5 (arachidonate 5-lipoxygenase): IMP PMID:10984370
- LTC4S (leukotriene C4 synthase): severity, IAGP PMID:16675353
- TACR1 (tachykinin receptor 1): IMP PMID:8630576
- SLC2A10 (solute carrier family 2 member 10): IAGP from ClinVar PMID:17935213
- CCL5 (C-C motif chemokine ligand 5): IEP PMID:19996575

Identifier: DOID:0080821
Synonyms: Exercise-Induced Asthma; exercise-induced asthmas; Exercise Induced Bronchospasm; exercise-induced bronchospasms
Parent terms: is a intrinsic asthma
